Organism: Homo sapiens
Source: Enrichr library Rummagene signatures
Set type: gene sets mined from supplementary tables of open-access papers
Resource: https://rummagene.com/

Labelled down (100):
- TUBA1B (tubulin alpha 1b)
- KCNF1 (potassium voltage-gated channel modifier subfamily F member 1)
- ISG15 (ISG15 ubiquitin like modifier)
- IFITM3 (interferon induced transmembrane protein 3)
- DHRS4L1 (dehydrogenase/reductase 4 like 1 (pseudogene))
- ADORA1 (adenosine A1 receptor)
- NPEPL1 (aminopeptidase like 1)
- TIMP3 (TIMP metallopeptidase inhibitor 3)
- DHRS4 (dehydrogenase/reductase 4)
- SERPINH1 (serpin family H member 1)
- GAL (galanin and GMAP prepropeptide)
- CDT1 (chromatin licensing and DNA replication factor 1)
- CBFA2T3 (CBFA2/RUNX1 partner transcriptional co-repressor 3)
- SNAI1 (snail family transcriptional repressor 1)
- PRKAR1B (protein kinase cAMP-dependent type I regulatory subunit beta)
- HNRNPAB (heterogeneous nuclear ribonucleoprotein A/B)
- SLC35A4 (solute carrier family 35 member A4)
- CRABP1 (cellular retinoic acid binding protein 1)
- STEAP3 (STEAP3 metalloreductase)
- PDZK1P1 (PDZ domain containing 1 pseudogene 1)
- TNFRSF18 (TNF receptor superfamily member 18)
- NME1 (NME/NM23 nucleoside diphosphate kinase 1)
- GFRA2 (GDNF family receptor alpha 2)
- P2RX5 (purinergic receptor P2X 5)
- IMP4 (IMP U3 small nucleolar ribonucleoprotein 4)
- PRSS23 (serine protease 23)
- PITX1 (paired like homeodomain 1)
- SEMA6B (semaphorin 6B)
- LY6G5C (lymphocyte antigen 6 family member G5C)
- MCM7 (minichromosome maintenance complex component 7)
- MCM5 (minichromosome maintenance complex component 5)
- SRM (spermidine synthase)
- MARCKSL1 (MARCKS like 1)
- DOK1 (docking protein 1)
- GABRD (gamma-aminobutyric acid type A receptor subunit delta)
- F12 (coagulation factor XII)
- TMPRSS3 (transmembrane serine protease 3)
- IL4R (interleukin 4 receptor)
- IGSF1 (immunoglobulin superfamily member 1)
- PLEKHA4 (pleckstrin homology domain containing A4)
- B4GALT1 (beta-1,4-galactosyltransferase 1)
- INHA (inhibin subunit alpha)
- GSTO1 (glutathione S-transferase omega 1)
- FCMR (Fc mu receptor)
- AQP3 (aquaporin 3 (Gill blood group))
- RET (ret proto-oncogene)
- RRS1 (regulator of ribosome synthesis 1)
- BMP7 (bone morphogenetic protein 7)
- TYRO3 (TYRO3 protein tyrosine kinase)
- OAS3 (2'-5'-oligoadenylate synthetase 3)
- SPRR1B (small proline rich protein 1B)
- H2AJ (H2A.J histone)
- SMOX (spermine oxidase)
- MRTO4 (MRT4 homolog, ribosome maturation factor)
- PTGES (prostaglandin E synthase)
- KRTDAP (keratinocyte differentiation associated protein)
- NOL3 (nucleolar protein 3)
- DMTN (dematin actin binding protein)
- PLK1 (polo like kinase 1)
- POLR2G (RNA polymerase II subunit G)
- TEDC1 (tubulin epsilon and delta complex 1)
- H2BC13 (H2B clustered histone 13)
- SULT2B1 (sulfotransferase family 2B member 1)
- STMN3 (stathmin 3)
- TRMT61A (tRNA methyltransferase 61A)
- CCDC86 (coiled-coil domain containing 86)
- DOK7 (docking protein 7)
- KIF22 (kinesin family member 22)
- TFF1 (trefoil factor 1)
- ATP5F1D (ATP synthase F1 subunit delta)
- DDX56 (DEAD-box helicase 56)
- PDZK1 (PDZ domain containing 1)
- UBE2C (ubiquitin conjugating enzyme E2 C)
- IL20 (interleukin 20)
- NUDC (nuclear distribution C, dynein complex regulator)
- MGP (matrix Gla protein)
- VGF (VGF nerve growth factor inducible)
- KLC3 (kinesin light chain 3)
- MTFP1 (mitochondrial fission process 1)
- MAOB (monoamine oxidase B)
- TP53 (tumor protein p53)
- KCNK15 (potassium two pore domain channel subfamily K member 15)
- PYCR1 (pyrroline-5-carboxylate reductase 1)
- GFRA1 (GDNF family receptor alpha 1)
- TGM2 (transglutaminase 2)
- HSPBP1 (HSPA (Hsp70) binding protein 1)
- DPYSL4 (dihydropyrimidinase like 4)
- DHRS4L2 (dehydrogenase/reductase 4 like 2)
- PLP2 (proteolipid protein 2)
- RIMS4 (regulating synaptic membrane exocytosis 4)
- MARVELD1 (MARVEL domain containing 1)
- GABBR2 (gamma-aminobutyric acid type B receptor subunit 2)
- SEMA3B (semaphorin 3B)
- ENDOG (endonuclease G)
- IFITM2 (interferon induced transmembrane protein 2)
- ATF5 (activating transcription factor 5)
- IFITM1 (interferon induced transmembrane protein 1)
- GRWD1 (glutamate rich WD repeat containing 1)
- CTXN1 (cortexin 1)
- H2AX (H2A.X variant histone)

Set: PMC5323210-oncotarget-07-66003-s003.xlsx-Down CKI1mgVSCtrl 48hr-Gene ID
Study: PMC5323210
